# Senp8

Organism: Mus musculus
Source: miEAA, NPInter mature

microRNAs (8):
mmu-miR-690, mmu-miR-532-3p, mmu-miR-707, mmu-miR-1953, mmu-miR-450b-3p, mmu-miR-483-3p, mmu-miR-873a-5p, mmu-miR-665-3p
